Organism: Homo sapiens
Source: Harmonizome dataset GeneRIF Biological Term Annotations
Set type: biological term
Association: gene-biological term associations from literature-supported statements describing functions of genes
Measurement: association by literature curation

Genes (86):
- ABCA4 (ATP binding cassette subfamily A member 4)
- ADAMTS12 (ADAM metallopeptidase with thrombospondin type 1 motif 12)
- ADAMTS4 (ADAM metallopeptidase with thrombospondin type 1 motif 4)
- ADAMTS5 (ADAM metallopeptidase with thrombospondin type 1 motif 5)
- ADAMTS7 (ADAM metallopeptidase with thrombospondin type 1 motif 7)
- ADIPOQ (adiponectin, C1Q and collagen domain containing)
- ANKH (ANKH inorganic pyrophosphate transport regulator)
- APOE (apolipoprotein E)
- APP (amyloid beta precursor protein)
- ASPN (asporin)
- AVP (arginine vasopressin)
- BMP7 (bone morphogenetic protein 7)
- C9orf72 (C9orf72-SMCR8 complex subunit)
- CACNA1A (calcium voltage-gated channel subunit alpha1 A)
- CASP2 (caspase 2)
- CASP3 (caspase 3)
- CASP9 (caspase 9)
- CAST (calpastatin)
- CAV1 (caveolin 1)
- CCR5 (C-C motif chemokine receptor 5)
- CDKN2A (cyclin dependent kinase inhibitor 2A)
- CNMD (chondromodulin)
- COL2A1 (collagen type II alpha 1 chain)
- COL9A2 (collagen type IX alpha 2 chain)
- COMT (catechol-O-methyltransferase)
- CXCL8 (C-X-C motif chemokine ligand 8)
- DCT (dopachrome tautomerase)
- DKK1 (dickkopf Wnt signaling pathway inhibitor 1)
- ESR1 (estrogen receptor 1)
- FGF2 (fibroblast growth factor 2)
- FGFR1 (fibroblast growth factor receptor 1)
- GALNS (galactosamine (N-acetyl)-6-sulfatase)
- GCH1 (GTP cyclohydrolase 1)
- GGT1 (gamma-glutamyltransferase 1)
- GRN (granulin precursor)
- HCRT (hypocretin neuropeptide precursor)
- HIF1A (hypoxia inducible factor 1 subunit alpha)
- HK1 (hexokinase 1)
- HLA-G (major histocompatibility complex, class I, G)
- HPSE (heparanase)
- HPSE2 (heparanase 2 (inactive))
- IL1B (interleukin 1 beta)
- IL33R (interleukin 33 receptor)
- IL37 (interleukin 37)
- ITM2B (integral membrane protein 2B)
- KL (klotho)
- LEP (leptin)
- LMNA (lamin A/C)
- LRPAP1 (LDL receptor related protein associated protein 1)
- MAPT (microtubule associated protein tau)
- MFN2 (mitofusin 2)
- MIR23A (microRNA 23a)
- MMP13 (matrix metallopeptidase 13)
- MMP2 (matrix metallopeptidase 2)
- MMP3 (matrix metallopeptidase 3)
- MMP9 (matrix metallopeptidase 9)
- NES (nestin)
- NFKB1 (nuclear factor kappa B subunit 1)
- NGF (nerve growth factor)
- NPC1 (NPC intracellular cholesterol transporter 1)
- NR2E3 (nuclear receptor subfamily 2 group E member 3)
- NTRK1 (neurotrophic receptor tyrosine kinase 1)
- PANK2 (pantothenate kinase 2)
- PAWR (pro-apoptotic WT1 regulator)
- PLAUR (plasminogen activator, urokinase receptor)
- PTGER4 (prostaglandin E receptor 4)
- PTH1R (parathyroid hormone 1 receptor)
- RETN (resistin)
- RLBP1 (retinaldehyde binding protein 1)
- RNR2 (RNA, ribosomal 45S cluster 2)
- S100B (S100 calcium binding protein B)
- SAA@
- SDC4 (syndecan 4)
- SIRT1 (sirtuin 1)
- SMN2 (survival of motor neuron 2, centromeric)
- SNCA (synuclein alpha)
- SQSTM1 (sequestosome 1)
- TARDBP (TAR DNA binding protein)
- TGFB1 (transforming growth factor beta 1)
- TIMP2 (TIMP metallopeptidase inhibitor 2)
- TNF (tumor necrosis factor)
- TNFRSF10A (TNF receptor superfamily member 10a)
- TNFRSF10B (TNF receptor superfamily member 10b)
- TNFSF10 (TNF superfamily member 10)
- TRPV4 (transient receptor potential cation channel subfamily V member 4)
- VEGFA (vascular endothelial growth factor A)

Set: degenerative
